positive regulation of cGMP-mediated signaling (GO:0010753)
Mus musculus, miEAA, GO Annotations indirect mature

microRNAs (5):
mmu-miR-135a-5p, mmu-miR-1a-3p, mmu-miR-543-3p, mmu-miR-335-3p, mmu-miR-135b-5p
